# burst

Organism: Homo sapiens
Source: Harmonizome dataset GeneRIF Biological Term Annotations
Set type: biological term
Association: gene-biological term associations from literature-supported statements describing functions of genes
Measurement: association by literature curation

Genes (59):
PRKCA, CCR2, CCL20, DAG1, MAPK14, PPARG, F3, CR1, CRP, ITGB2, EPO, PLD1, DGKB, CD14, ROCK1, PLA2G2A, HVCN1, FCGR2A, PTGDR2, KRAS, MIF, SIGLEC5, HCN1, CXCR3, LBP,
BMP2, ATM, PRDX2, NCF1, NOX5, IL9, CFTR, ITGAM, PPARGC1A, TREM1, IL18, CAMK1D, SP1, PARP1, VSTM1, HCN2, CCR3, INS, CD40LG, NCF4, NAMPT, TNF, SP3, SYK, PIN1,
MTOR, NCF2, PTK2B, ADH1B, RETN, CYBA, GP6, C5, FPR1
